# PD230433

Organism: Homo sapiens
Source: Probes & Drugs

Targets (5):
- AMPC: biochemical pActivity 5.75
- GAA (alpha glucosidase): biochemical pActivity 6.75
- KMT2A (lysine methyltransferase 2A): biochemical pActivity 4.6
- MEN1 (menin 1): biochemical pActivity 4.6
- SMN1 (survival of motor neuron 1, telomeric): biochemical pActivity 4.95
